Organism: Mus musculus
Source: miEAA, GO Annotations indirect mature

microRNAs (21):
- mmu-miR-1187
- mmu-miR-1198-5p
- mmu-miR-136-5p
- mmu-miR-149-5p
- mmu-miR-297a-5p
- mmu-miR-297b-5p
- mmu-miR-297c-5p
- mmu-miR-30e-5p
- mmu-miR-324-3p
- mmu-miR-425-5p
- mmu-miR-466a-5p
- mmu-miR-466d-5p
- mmu-miR-466e-5p
- mmu-miR-466i-5p
- mmu-miR-466k
- mmu-miR-466l-5p
- mmu-miR-466p-5p
- mmu-miR-511-3p
- mmu-miR-541-5p
- mmu-miR-675-3p
- mmu-miR-9-5p

microRNA set: taurine binding (GO:0030977)
